GO term: regulation of skeletal muscle contraction
Species: Homo sapiens
Database: Gene Ontology annotations
Description: Any process that modulates the frequency, rate or extent of skeletal muscle contraction.
Identifier: GO:0014819
Parent terms: is a regulation of striated muscle contraction
Regulates: regulates skeletal muscle contraction
Child terms with annotated genes: regulation of skeletal muscle contraction by calcium ion signaling (7); regulation of twitch skeletal muscle contraction (4); regulation of skeletal muscle contraction via regulation of action potential (1); regulation of skeletal muscle contraction by chemo-mechanical energy conversion (3); regulation of skeletal muscle contraction by action potential (1)
Aspect: biological process
Evidence codes: IDA direct assay; IEA electronic annotation; IMP mutant phenotype; ISS sequence or structural similarity

Genes annotated directly (6):
- SLC8A3 (solute carrier family 8 member A3): involved in, ISS; IEA
- C12orf57 (chromosome 12 open reading frame 57): involved in, IMP PMID:23453665; IMP PMID:23633300; IMP PMID:24798461
- DMD (dystrophin): involved in, IEA; ISS PMID:19198614
- ADGRD1 (adhesion G protein-coupled receptor D1): involved in, IDA PMID:39884271; IEA
- GNAS (GNAS complex locus): involved in, IDA (part of adenylate cyclase-activating G protein-coupled receptor signaling pathway) PMID:39884271
- CAV3 (caveolin 3): involved in, IMP PMID:17524427

Further genes annotated to more specific terms (13):
KBTBD13 DMPK ACTN3 SCN4A CASQ1 GSTO1 FKBP1A STRIT1 KCNJ2 MYH7 ATP2A1 PRKD1 GSTM2
